# Cul4B-RING E3 ubiquitin ligase complex (GO:0031465)

Organism: Homo sapiens
Source: miEAA, GO Annotations indirect mature

microRNAs (77):
hsa-miR-1-3p, hsa-miR-1304-3p, hsa-miR-138-1-3p, hsa-miR-149-5p, hsa-miR-155-5p, hsa-miR-186-5p, hsa-miR-188-3p, hsa-miR-192-5p, hsa-miR-193b-3p, hsa-miR-194-5p, hsa-miR-215-5p, hsa-miR-2276-5p, hsa-miR-24-3p, hsa-miR-26a-5p, hsa-miR-26b-5p, hsa-miR-27b-3p, hsa-miR-30a-5p, hsa-miR-30c-5p, hsa-miR-3136-5p, hsa-miR-3200-3p, hsa-miR-329-3p, hsa-miR-362-3p, hsa-miR-374a-3p, hsa-miR-3941, hsa-miR-4257,
hsa-miR-4330, hsa-miR-4439, hsa-miR-4476, hsa-miR-4511, hsa-miR-4513, hsa-miR-4789-3p, hsa-miR-493-3p, hsa-miR-516a-3p, hsa-miR-516b-3p, hsa-miR-5187-3p, hsa-miR-5197-3p, hsa-miR-548a-5p, hsa-miR-548ab, hsa-miR-548ad-5p, hsa-miR-548ae-5p, hsa-miR-548ak, hsa-miR-548am-5p, hsa-miR-548ap-5p, hsa-miR-548aq-5p, hsa-miR-548ar-5p, hsa-miR-548as-5p, hsa-miR-548au-5p, hsa-miR-548ay-5p, hsa-miR-548b-3p, hsa-miR-548b-5p,
hsa-miR-548bb-5p, hsa-miR-548c-5p, hsa-miR-548d-5p, hsa-miR-548h-5p, hsa-miR-548i, hsa-miR-548j-5p, hsa-miR-548n, hsa-miR-548o-5p, hsa-miR-548w, hsa-miR-548y, hsa-miR-559, hsa-miR-603, hsa-miR-633, hsa-miR-642a-5p, hsa-miR-675-5p, hsa-miR-6847-5p, hsa-miR-6855-3p, hsa-miR-6857-3p, hsa-miR-6875-3p, hsa-miR-6876-5p, hsa-miR-6892-3p, hsa-miR-7162-5p, hsa-miR-8063, hsa-miR-8485, hsa-miR-877-3p,
hsa-miR-92a-3p, hsa-miR-941
